Gene list: Self-reported ulcerative colitis 20002 1463
Species: Homo sapiens
Database: Enrichr library UK Biobank GWAS v1
Set type: genes mapped to variants associated with a trait
Resource: https://www.ukbiobank.ac.uk/tag/gwas/

Genes (13):
ABHD16A, AIF1, CRNN, FCGR2A, FCGR3A, GPR63, HLA-DQB2, HNF4A, PSMG1, RNF186, TAP2, TSBP1, ZEB2
